# 238 proteins down-regualated  in SARS-CoV-2 infected cells from Bouhaddou et al. 2020

Organism: Homo sapiens
Source: Enrichr library COVID-19 Related Gene Sets 2021
Set type: gene sets from coronavirus studies: infection signatures, host interactors and screen hits
Resource: https://maayanlab.cloud/covid19/

Genes (236):
ACIN1, ADD3, AFDN, AHNAK, AHSG, AKAP11, AKAP13, AMBRA1, ANAPC1, ANKLE2, ANKRD39, ANLN, APC, ARHGEF12, ARID1B, ATL3, ATXN2L, AUTS2, BAG3, BAG4, BAZ1A, BAZ1B, BCL9L, BMPR2, BRD1,
BUB1, C2CD2L, CAMSAP1, CBX8, CCDC86, CDC23, CDCA7, CDK13, CDKN1A, CDYL, CEP170, CEP170B, CHAF1B, CIT, CLASP1, CLASP2, CLIP1, CLIP2, CNOT2, CPD, CRTC3, CRYBG1, DBN1, DBNL, DCAF1,
DENND4C, DNTTIP2, DOCK7, DTL, DYNC1LI1, EHMT2, EIF4B, EIF4ENIF1, ELAVL1, EML4, EP400, EPB41L2, ETV3, FAM53A, FAM53C, FLNC, FMNL3, FNDC3B, FRMD4A, GEM, GSK3B, H1-2, H1-3, HABP4, HAUS6,
HCFC1, HDGFL2, HECTD1, HERC1, HJURP, HNRNPU, HS1BP3, ID2, ITPRID2, JCAD, JMJD1C, JPT2, JUNB, KATNA1, KHDRBS1, KIF13B, KLC2, LARP1, LARP4, LARP4B, LMNA, LMNB1, LMNB2, LNPK, LRCH3,
LUZP1, MACF1, MAP1S, MAP2K3, MAP3K7, MAP7D1, MAP7D3, MARCKS, MARK2, MEF2A, MEPCE, MGA, MICAL3, MICALL1, MKI67, MTA2, MTDH, MTUS1, MVB12B, MYCBP2, MYO9B, NAP1L4, NCAPD2, NCAPH, NCOA1,
NCOR1, NCOR2, NEDD4L, NEK1, NEK9, NKTR, NOLC1, NONO, NPM1, NUCKS1, NUFIP2, NUP153, OPTN, OSBPL11, PALLD, PANK2, PBK, PCF11, PCM1, PHLDB1, PHLDB2, PHRF1, PKP4, PLEC, PLEKHA5,
PLEKHG3, PLK1, PMS2, PNISR, POLA2, PPFIA3, PPHLN1, PRRT3, PSIP1, PTPN14, PTPRU, PUM1, RALGAPA2, RANBP2, RB1, RBM15, RBM17, REPS1, RGS10, RHBDF2, RIF1, RPA1, RPS6KB1, RRP1B, RSL1D1,
RUNX1, SEC16A, SGTA, SGTB, SHROOM2, SLAIN2, SLC20A1, SLC4A4, SLCO4A1, SMAP2, SMTN, SNAP23, SOBP, SON, SPP1, SRRM1, SRRM2, SRRT, STK11IP, STMN1, STRIP1, SURF6, SYNM, SYNPO, TBC1D1,
TBC1D4, TBC1D9B, TCOF1, THRAP3, TMEM131, TMPO, TNFAIP3, TNS1, TNS3, TOP2A, TP53BP1, TPX2, TRAFD1, TRIP12, TSSC4, UBAP2L, UCK2, UCKL1, ULK1, VIM, WDR91, WIZ, YAP1, YEATS2, ZC3H13,
ZC3H18, ZC3HAV1, ZC3HC1, ZEB1, ZFAND3, ZFC3H1, ZFP36L1, ZNF609, ZNF638, ZNHIT2, ZYX
